Organism: Caenorhabditis elegans
Source: WormBase anatomy annotations

Genes expressed here (1):
- lon-3 (Cuticle collagen lon-3): WBPaper00005272

Structure: hyp7
Postembryonic large hypodermal syncytium
Identifier: WBbt:0004646
Parent terms: is a hyp7 precursor cell
